calcium-dependent phospholipid binding
Dictyostelium discoideum, Gene Ontology annotations

Binding to a phospholipid, a class of lipids containing phosphoric acid as a mono- or diester, in the presence of calcium.

Identifier: GO:0005544
Parent terms: is a phospholipid binding
Aspect: molecular function
Evidence codes: IBA biological aspect of ancestor; IDA direct assay; IEA electronic annotation; TAS traceable author statement

Genes annotated directly (4):
- cpnA (copine A): enables, IDA PMID:16343335; IEA; IBA
- cpnD (copine D): enables, TAS PMID:41993478; IEA; IBA
- DDB_G0269334 (C2 calcium-dependent membrane targeting domain-containing protein): enables, IEA
- nxnA (annexin VII): enables, IDA PMID:1824843; IEA; IBA

Genes annotated directly: enables, IEA; IBA (7):
- cpnB-2 (copine B)
- cpnF (copine F)
- DDB_G0269546 (C2 calcium-dependent membrane targeting domain-containing protein)
- nxnB (annexin I)
- cpnE (copine E)
- cpnB-1 (copine B)
- cpnC (copine C)
